PMC3948699-pone.0090885.s004.xlsx-coex List CREB-Gene CREB1
Homo sapiens, Enrichr library Rummagene transcription factors

Study: PMC3948699
Set type: gene sets mined from supplementary tables of open-access papers
Resource: https://rummagene.com/

Genes (100):
MAPK1 CD46 USP33 EXOC5 PIK3C2A EPS15 VAMP3 DDX42 MAPK14 SCYL2 ASXL2 SNAP23 KMT5B KBTBD2 BTBD7 ZNF148 RSBN1 RSBN1L BICRAL CAB39 EPC2 ATP6V1A NR2C2 MAP3K2 ACTR2
ATF1 ARPC5 HSP90AB1 NHLRC2 SPTLC1 PUM2 GTF2I PKN2 DCP2 SP1 RAB5A RBM48 ACAP2 GOLGA7 YWHAZ PWWP2A NCOA3 WASHC4 MED13 MAP3K7 CAPRIN1 CREB1 SP3 PRP4K PIKFYVE
IREB2 CCNT2 STIP1 ZBTB44 ICE2 UBR2 FAM117B SS18 GAB1 CTNNA1 HOOK3 PCNX1 ARFIP1 RPAP3 YTHDF3 EXOC4 GOPC ANAPC5 RHOA PICALM XRN2 JAK1 PBRM1 DICER1 MATR3
PSEN1 ATF2 VEZF1 GDI2 ZNF518A WAC SRSF1 CTDSPL2 CDC5L UBR1 COPA TASOR HSP90AB3P ZNF146 TAB2 PIAS1 LCORL DDX3X UBXN4 PPP4R3B SRPK2 API5 PSPC1 UEVLD BRCC3
